Organism: Drosophila melanogaster
Source: FlyBase phenotype annotations (phenotypic class, or the anatomical structure affected)

Genes whose perturbation gives this phenotype (5):
- Chi (Chip): Chi<e5.5> PMID:17276922
- Dcr-1 (Dicer-1): Dcr-1<LL06357> (somatic clone)
- ems (empty spiracles): ems<3> (somatic clone) PMID:18550709
- lola (longitudinals lacking): lola<e76> (cell autonomous, somatic clone) PMID:17634136
- SMC1 (Structural maintenance of chromosomes 1): SMC1<LL01162> (somatic clone) PMID:18267091

Further genes annotated to more specific terms (26):
acj6 AGO1 Bap55 brm dom drl drosha Dscam1 E(Pc) GlyRS HDAC1 lwr meigo nub pasha pros Rab5 Snr1 Strip Sumo Tbcb Tbcd tko Toll-6 tup
velo

Phenotype: antennal lobe projection neuron adPN
Any antennal lobe projection neuron (FBbt:00007422) that develops from some neuroblast BAmv3 (FBbt:00067346).
Identifier: FBbt:00067349
Synonyms: ad PN; adPN
Parent terms: is a antennal lobe projection neuron; is a BAmv3 lineage neuron
Child terms with annotated genes: adult antennal lobe projection neuron adPN (30)
